iron-responsive element binding
Gallus gallus, Gene Ontology annotations

Binding to an iron-responsive element, a regulatory sequence found in the 5'- and 3'-untranslated regions of mRNAs encoding many iron-binding proteins.

Identifier: GO:0030350
Synonyms: IRE binding
Parent terms: is a mRNA binding
Aspect: molecular function
Evidence codes: IBA biological aspect of ancestor; IEA electronic annotation

Genes annotated directly (2):
- IREB2 (iron responsive element binding protein 2): enables, IBA; IEA
- ACO1 (aconitase 1, soluble): enables, IBA; IEA
